axon initial segment
Bos taurus, Gene Ontology annotations

Portion of the axon proximal to the neuronal cell body, at the level of the axon hillock. The action potentials that propagate along the axon are generated at the level of this initial segment.

Identifier: GO:0043194
Synonyms: initial segment
Parent terms: is a cellular anatomical structure; part of main axon
Aspect: cellular component
Evidence codes: IBA biological aspect of ancestor; IEA electronic annotation

Genes annotated directly (4):
- CNTN2 (contactin 2): is active in, IEA
- DLG2 (discs large MAGUK scaffold protein 2): is active in, IEA
- KCNA4 (potassium voltage-gated channel subfamily A member 4): is active in, IEA
- LRRC7 (leucine rich repeat containing 7): is active in, IBA

Genes annotated directly: located in, IEA (7):
ANK3 KCNQ3 MAP1A MAP2 SCN1A SPTBN4 TRIM46
